inositol lipid-mediated signaling
Homo sapiens, miEAA, miRPathDB GO Biological process mature

microRNAs (37):
hsa-miR-29b-3p hsa-miR-193a-3p hsa-miR-135a-5p hsa-miR-145-5p hsa-miR-29a-3p hsa-miR-451a hsa-miR-203a-3p hsa-miR-214-3p hsa-miR-27a-5p hsa-miR-205-5p hsa-miR-126-3p hsa-miR-184 hsa-miR-206 hsa-miR-199a-5p hsa-miR-301a-5p hsa-miR-200a-3p hsa-miR-494-3p hsa-miR-138-5p hsa-miR-21-5p hsa-miR-146b-5p hsa-miR-125b-5p hsa-miR-34a-5p hsa-miR-125a-5p hsa-miR-133b hsa-miR-378b
hsa-miR-518c-3p hsa-miR-199a-3p hsa-miR-101-3p hsa-miR-422a hsa-miR-146a-5p hsa-miR-200c-3p hsa-miR-143-3p hsa-miR-221-3p hsa-miR-152-3p hsa-miR-22-3p hsa-miR-34a-3p hsa-miR-155-5p
